# positive regulation of cell-substrate adhesion

Organism: Mus musculus
Source: miEAA, miRPathDB GO Biological process mature

microRNAs (6):
- mmu-miR-125b-2-3p
- mmu-miR-148a-3p
- mmu-miR-148b-3p
- mmu-miR-152-3p
- mmu-miR-1960
- mmu-miR-201-5p
